Organism: Candidozyma auris
Source: Gene Ontology annotations
Aspect: biological process
Evidence codes: IEA electronic annotation

Genes annotated directly (1):
- B9J08_003484: acts upstream of or within, IEA

GO term: mitochondrial outer membrane translocase complex assembly
The aggregation, arrangement and bonding together of a set of components to form a mitochondrial outer membrane translocase complex.
Identifier: GO:0070096
Synonyms: mitochondrion outer membrane translocase complex assembly; TOM complex assembly
Parent terms: is a protein-containing complex assembly; part of outer mitochondrial membrane organization
